Organism: Homo sapiens
Source: miEAA, TransmiR Transcription factors precursor

microRNAs (26):
- hsa-mir-10396a
- hsa-mir-1205
- hsa-mir-1207
- hsa-mir-12136
- hsa-mir-146a
- hsa-mir-1976
- hsa-mir-223
- hsa-mir-23a
- hsa-mir-24-2
- hsa-mir-27a
- hsa-mir-3142
- hsa-mir-3186
- hsa-mir-3648-2
- hsa-mir-3945
- hsa-mir-4425
- hsa-mir-4437
- hsa-mir-4485
- hsa-mir-4678
- hsa-mir-4706
- hsa-mir-4738
- hsa-mir-4744
- hsa-mir-5193
- hsa-mir-5582
- hsa-mir-5696
- hsa-mir-6125
- hsa-mir-6515

microRNA set: MED12
